1-acylglycerol-3-phosphate O-acyltransferase activity
Canis lupus familiaris, Gene Ontology annotations

Catalysis of the reaction: acyl-CoA + 1-acyl-sn-glycerol-3-phosphate = CoA + 1,2-diacyl-sn-glycerol-3-phosphate.

Identifier: GO:0003841
Synonyms: 1-acyl-sn-glycerol-3-phosphate acyltransferase activity; lysophosphatidate acyltransferase activity
Parent terms: is a acylglycerol O-acyltransferase activity; is a lysophosphatidic acid acyltransferase activity
Aspect: molecular function
Evidence codes: IBA biological aspect of ancestor; IEA electronic annotation

Genes annotated directly (4):
- AGPAT4 (1-acylglycerol-3-phosphate O-acyltransferase 4): enables, IEA; IBA
- AGPAT1 (1-acylglycerol-3-phosphate O-acyltransferase 1): enables, IEA; IBA
- AGPAT2 (1-acylglycerol-3-phosphate O-acyltransferase 2): enables, IEA; IBA
- AGPAT3 (1-acylglycerol-3-phosphate O-acyltransferase 3): enables, IBA; IEA

Genes annotated directly: enables, IEA (6):
LCLAT1 AGPAT5 PNPLA3 LPCAT2 ABHD5 GPAT3
